Organism: Homo sapiens
Source: Harmonizome dataset Klijn et al., Nat. Biotechnol., 2015 Cell Line Gene Expression Profiles
Set type: cell line
Association: gene-cell line associations by differential expression of gene across cell lines
Measurement: gene expression by RNA-seq

High expression (719):
LOXL4, CSPG4, INKA2, GAL3ST4, IGSF3, SDC3, TSPAN14, ZNF827, FOXD2, CNIH3, FXYD5, HIVEP3, SH3BP5, LOC646778, SH2B3, FRMD4A, PFKFB4, TMEM229B, MGAT5, MCAM, PHLDA2, ZCCHC17, LOXL3, ARHGAP5-AS1, IL1RAP,
ARSK, GALNT2, ZC3H13, HTRA2, XYLB, AEBP1, B3GNT7, ARMCX5, B4GALT6, SPRY4, NRP2, PHC2, GLB1L, PDGFA, POFUT4, ITGB5, CTHRC1, OPN1SW, AFAP1L1, ANGPTL4, ERCC1, FRMD5, SVIL, ANKS1A, PLXNB3,
MC1R, ARHGAP5, SLC35B2, SHROOM2, CHST6, FARP2, NFATC2, SESN3, MICAL3, ENDOD1, ZNRF2P1, SERPINE2, ZNF106, LYPD1, MIR3605, MEX3C, CD58, VASH1, TLCD3A, ZNF654, REV3L, PLEKHA4, SPARCL1, LIF, SNX10,
ST3GAL4, PDE3B, CFAP20DC, PCDHGC3, RAI1, LINC00673, PTPA, PARVB, SELENON, HTR2B, ZCCHC24, CEP85L, ITGA9, FKBP14, PGM1, SASH1, DCPS, GPR39, ACP5, TYMSOS, PMP22, RPS27L, RASA3, NDRG1, ACVR1,
COL4A2, GDF11, ARSB, TNIK, SPSB1, RAB8B, FZD1, LAMA2, CD63, CRTAP, NAGLU, FAM86DP, PCDHGB5, SLC26A4, LINC00310, TRIM9, TRIB2, RP9P, PCDHGA1, SCFD2, ITPK1, PCDHGB1, CNP, PCDHGB3, PSRC1,
DOCK4, SRGAP2B, MPG, PCMT1, KAT2B, UPP1, PCDHGA6, BACE2, PHETA2, ADAM19, AP1S2, PCDHGA5, PCDHGC4, TBC1D10A, PCDHGA9, TACR2, PLOD3, PCDHGB4, FAM184B, PCDHGA4, MAP3K11, AARS2, RARB, PCDHGA3, SIPA1L2,
PCDHGA2, PCDHGB6, RNF144A, PCDHGA11, PCDHGC5, LHFPL2, PCDHGA8, PCDHGA10, LOC100133039, POGLUT2, AMIGO3, MIR3911, DOCK7, PCDHGB2, ZNF697, GPNMB, PCDHGA7, TNC, PRKAR1B, COPZ2, SOAT1, KCTD15, SPRY2, FNTB, PCDHGA12,
PCDHGB7, CHST14, DIRAS1, GASK1B, CITED1, APOC1, PRR7, TYMS, MMACHC, CD276, SYNM, THEM4, NBL1, SLC5A4, CATSPERZ, NES, SLC67A1-AS, SLC23A2, TCAF2, ROBO1, QDPR, TEKTIP1, PIGH, LBX2, METRN,
SLC24A5, STXBP1, GLUD2, RCC1L, NGFR, SLC26A6, LBX2-AS1, CEP170, MICOS10-NBL1, CBR3, BHLHE40, ST3GAL5, MIR658, LOC100133091, HSD11B1L, MYH10, TMTC2, SNRK, PCDH12, RGS5, MOSMO, TAMALIN, CADM4, MAGED2, RBM43,
COLGALT2, TMEM51, MIMS1, SNAI1, KCNN4, MCC, TLNRD1, FOXD2-AS1, LONRF3, LOC407835, SPRED1, FYN, UGGT1, FKBP9, DCLRE1B, ANKRD50, SNED1, ATP6V1B2, NCK2, LINC00963, SLC43A3, RDX, MAP2K2, ANK3, MIA-RAB4B,
FMN1, MAN1A2, HYAL2, PTCHD3P1, MAML3, ZDHHC14, ITGB8, MMP15, TDRD7, PTGFRN, SMG9, C6orf120, PRNP, SNX1, APOE, RAB38, COL9A3, FAM89A, CYP27A1, TNFSF13B, MYO10, SIGMAR1, DIP2C, FBXO7, VAMP5,
FAM167B, DAG1, NMNAT1, DUSP4, STK10, CENPBD1P, MYO5A, LOC100506257, EMC1, INPP5F, EHBP1, BCL2L2, KLHL29, STARD13, NHSL1-AS1, PSEN2, LRP12, SCUBE3, MIR1182, ARHGAP31, STRIP2, SAMD4A, TRAF3IP2, KIAA0930, ABTB2,
RPS6KA5, KIRREL1, ZNF575, TNFRSF19, SSH1, CLDN20, CTSK, ANKRD54, CHURC1-FNTB, LOC100506136, TYW1B, RHBDD3, HEXA-AS1, OSTM1, RDH12, DLL3, LOC100287808, SLC27A1, MITF, TRAK2, SRM, RHOC, KCNC4, GNPTAB, LARGE1,
IGFBP2, RPL23AP7, P4HA1, PLEKHH1, IGFBP3, CD22, PRMT2, MFSD12, TMEM109, CNPY4, MPZ, RPL23AP82, FEZ1, BCAP29, ACSBG1, GAS2L3, TENT5C, HSPA5, PCLO, KREMEN1, LOC100506235, MEGF8, FAM168A, LIMD1, VEPH1,
BEST1, KCTD7, ANO7, RENBP, MICALL2, MRPS18A, DLEU1, RASGRF1, ARNT2, HERC2P10, SEMA3B, TFAP2E, EDEM1, ETV4, BCL2A1, VMO1, LYST, ANXA5, PFKFB3, WDR81, CD320, NPAS1, LOC100286925, CREB3L2, PLCG1,
ADAMTS4, MTSS1, SAAL1, HSPA6, ANKH, TUBG2, NFIC, CTNNBIP1, NCLN, CKAP2L, SSR4P1, PMEL, POGLUT3, LZIC, TNFSF12, GOLGA1, MAN1C1, MIR1825, SSC5D, ETV5, POFUT1, DSTYK, CALU, SYNE3, MLANA,
MANF, SSBP4, UAP1L1, EXT2, TBC1D16, RCAN1, PRDM10-DT, LIMD1-AS1, SCARF2, GSN, CCNT2-AS1, LOC100132215, LINC01140, SDF2L1, FXYD3, PHTF2, PPM1F, TBC1D14, ZC3H7A, TXK, PLAT, SMTN, BBS5, C1orf216, SLC35B4,
HAPLN3, PROS1, PREP, TUBB1, SACS, CHST11, NPR2, ABCB9, UBTD1, SEC14L2, GALNT7, SAP30, SEPTIN7, ATP6V0E2-AS1, SLC35E4, TSC22D4, STKLD1, GDF15, ARHGAP42, SPATA13, NAGA, FOXRED2, RBAK-RBAKDN, CDIPTOSP, SND1,
HMG20B, JAM3, GIPC1, HOXA3, RGS12, ABR, USF2, PCSK6, MTR, NT5DC3, PDIA4, FES, FLJ42351, MIR4754, BMP8B, MIR4647, IFNGR2, C1orf21, LINC01465, SNX17, SERPINH1, MAPKBP1, SLC6A8, STAT5A, MAD2L1BP,
GULP1, POLR3G, SORT1, HMGXB4, PRR7-AS1, MBP, LRWD1, SHC4, FASTK, NOTCH2, STRADB, PRKCE, CMTM7, VAT1, PACSIN2, ANKRD44, TMEM121, JOSD2, FLRT1, ICAM1, L3HYPDH, CNTF, ARMC9, ANKIB1, PHLDA3,
NHLRC3, LDLRAD3, CERS1, FHDC1, KIF4B, HPS5, GDF1, FLACC1, UFSP1, CDK5R1, SNAPC2, CRELD2, ATP1B3, POGLUT1, HK2, TRIM2, TUBA8, OAF, SFXN3, AMOT, DYNLT3, RCBTB2, COL5A3, NFE2L1, HEXB,
LOC100133286, SUMF2, PGAP1, PHF19, NIN, MED15, CDCA4, RNF145, EGLN1, ST6GAL1, ABHD2, DNAJC3, MMP14, CPOX, TECPR1, CFAP410, RN7SL1, CLN5, FAM219A, TRPV4, SNORA5B, ZNF503, PLPP3, IFFO1, RNF125,
PRKAR2B, TSHZ1, BRSK1, PARD6G, LOC100128077, LOC155060, LIMK1, PIMREG, RHBDF1, GPR180, LRPAP1, KANK1, MYDGF, PHACTR1, PHTF1, SNX22, TUBB2A, ABCD1, F2R, JPH4, ZFP91-CNTF, CERS4, ARAP3, PITPNM2, MXI1,
KIAA1549L, AQP1, GALNT11, TRPV2, IL17D, PLCB1, MIR210HG, TRIOBP, S1PR2, ATP1A1, LINC00987, STIMATE-MUSTN1, SH3PXD2A, PODNL1, PPP1R37, GAB2, LOC100129931, P3H4, TNS2, SLC67A1, RFTN2, ADGRG1, EFNA5, ITGAX, ITPKB,
RELL1, HES1, GNG7, SF3A1, RARA, CCDC50, GTSE1, SNTB1, PLEKHM2, PIN4P1, KIF3C, TOR1AIP1, POM121C, GREB1, LDHAL6A, HSPA12B, PCDHB10, CBR3-AS1, EIF4H, GHDC, FGFBP3, RN7SL2, CCR10, HYOU1, SEMA4F,
UBXN2A, TENT5A, LDHA, LOC728715, TANC1, HK1, ZMAT3, MIR1281, LAMB1, SH3KBP1, DHX33, VEGFA, DACT3, ADM, RIPK4, SH3D19, MIPEPP3, PDIA5, HERC2, RNASEH1, SLC25A34, ATP1A1-AS1, CLCN5, RBAK, NAPEPLD,
CYB5R2, LOC100134368, UBE3C, CBR1, ARHGAP24, ARHGEF11, PTPRG, PTPRG-AS1, TNFRSF14, CEP170B, SLC1A4, DPY19L1, CD109, ATP6V0E2, GNG12, GPR155, C3orf18, PDE6G, TNS3, RASSF1, LDLRAP1, AP2S1, MVB12A, ECM1, CNPY2,
WLS, PDAP1, MAD1L1, LPP-AS2, ABCG5, RFC2, ENG, UBL3, SGK1, VEGFB, SLC27A4, IMPDH1, BIN3, FAM131B, B3GLCT, SCARB1, FEM1C, FKRP, CDC50A, OTUD7B, FAM3C, MYO9B, SLC25A5-AS1, PSMC2, P3H1,
VCAN, TRIM33, CROCC, PEAK1, TPCN2, AGAP3, KCNK7, MLH3, SPRED2, UBAP2, MECP2, VANGL1, LINC00997, POPDC2, CSGALNACT1, TRIP6, PIR, TPI1P2, SRPRA

Low expression (693):
SLC29A3, SMCO4, ALG2, UBE2F, CFAP263, COMMD2, PRSS54, SEC61B, ZP3, RBKS, STK38L, MEGF11, EIF2A, KIAA0825, HSD17B6, IFT54, KIAA1958, ILKAP, AIG1, ZHX1, KLHL12, MSMO1, LLGL2, KRAS, HHIPL2,
NR2C1, RIDA, RNF32-DT, NUTM2A-AS1, DNAH5, TRIP12, DDX23, DPH5, THOC3, UBE2F-SCLY, HDHD3, HPS3, ZBTB48, PLCXD2, CP, MAP3K21, BIK, RNF44, H2BC5, BFSP2, ZNF644, LOC730257, TMSB4X, LOC439994, INVS,
RAD50, HLA-DOB, YARS2, PRDX1, EFCAB12, H1-2, TBL1X, SRPK1, MED21, HDGF, TFEB, MORC2, SCAF11, CCDC125, CFAP206, H2BC15, KIF27, TEC, NIPSNAP3A, CEP126, KLHDC4, SLC71A1, TBC1D22B, EPCIP-AS1, ARL13A,
HSDL2-AS1, CMIP, CEP104, ZHX1-C8orf76, SIAH2, GTF2B, CCDC24, SERP1, HMGCS1, LETMD1, ELOVL7, BTBD8, CHMP1B, LTA4H, PTBP3, CLN3, ERICH6, GALR2, SLC38A9, DGKE, YTHDC1, FOXP1, SYT15, HIVEP1, GOLPH3L,
MPP7, WWC1, GCNT1, KLF13, PER2, RAET1K, DNTTIP2, CNOT2, CHTOP, FAM107B, ARF3, TSPAN18, LOC100129033, STAT4, MIR3198-2, CCDC69, FAM241B, LOC100288798, SP6, PPP3CA-DT, UTP25, HEBP2, CCDC191, NRARP, RPH3AL,
GPBP1, SUB1, TRERF1, EBAG9, PEX5, NGEF, DNAJA2, AGL, ZCCHC8, LOC100049716, VAPA, KHDRBS1, STX17-AS1, DBT, FOXO6, RAD17, CFAP58, GOLGA2P5, C1orf226, ZBTB35, ADCY10, MIR564, RBM47, NFYB, CDC42SE2,
SLC35A3, ALDH8A1, ERBIN, KCNK6, TSPAN12, REPS2, NT5C2, RBM18, PRKCI, ZNF75D, SYNGR2, UBE2B, TMEM217, MTF2, SLC22A23, C6orf62, NT5C1B, CNOT8, JCAD, SLU7, PRICKLE1, SLCO3A1, SLC39A11, DRC2, DEDD2,
SSU72, FOXJ3, TAS2R19, MAPK9, C8orf76, GSDMB, CFAP43, ALDH5A1, RDH10, DEF6, RAD52, CAMK2A, SIRT5, PIM2, DNM1L, APH1A, RWDD3, GUSBP2, ZNF48, SYTL3, NIPSNAP1, BTRC, USP33, KLHL31, PRKAG2,
STK26, EFNA1, ELAPOR2, UBQLN1, PABPC1, LYN, FKBP5, TSPYL1, CLGN, MYO5B, RTCA, NPR3, ATF7IP, LRRC47, RNF103, OSBPL2, STK38, NPIPA3, TDP2, GKAP1, CCDC88C, CAMK1D, UNC5B, ZFAND1, TRABD2A,
HGD, PBX1, PIM1, TUT7, SETD6, ABCC1, SYT12, GLMN, TLCD4-RWDD3, C1orf174, SLC50A1, MAP3K14-AS1, GCLM, ACKR2, RPAP3, ZSCAN31, NBPF14, TARS1, ZMAT2, NOMO3, CHST15, H2AC6, SLC38A1, LPCAT3, EIF3H,
NUP210, ZNF33B, CDK20, USF1, PEX11B, ELFN2, EIF2S3, SPTLC1, CLINT1, IGSF9, RUFY1, CAMTA1, FAM169A, PRODH, CDV3, LRRFIP1, CETN2, PCMTD2, LOC100129924, AMY2B, FAM184A, KANSL2, PAIP2, PKIB, FAM186B,
UBE2K, LOC148413, PLCG2, PKP2, TNS4, MAPKAPK2, ATP8A1, TPRG1L, FDPS, PEX2, H2BC12, PDE5A, STAU2, ASB1, ANKRD42, SOS1, LGALS9, STX17, NTAQ1, BRD8, NMU, ZZZ3, NUDCD1, SGPL1, JUP,
ANO9, TNFRSF25, SLC30A7, TTLL11, PDS5A, MARCHF6, SLC38A2, THAP2, NBR2, SOCS1, NSD1, PARP8, ERFE, EGLN3, TMEM74B, NEBL, MRPS35, CITED2, PCBD2, MIR641, EZR, SETDB1, PRPF3, NCBP1, TXN,
DNAJC21, SMAD6, RESF1, MRRF, ZNF274, EPN3, LOC389765, SPATA32, TAF2, LIPH, RPL22, DLX4, FGD6, CFAP69, H3C4, RBM41, RNF5, HINFP, C8orf44, RPAP2, OSR2, TMEM42, RHOV, KRABD3, ZDHHC23,
FAM174A, STXBP2, CHAC1, PTOV1-AS1, SLC22A20P, MAPK15, MAGI1, PPHLN1, PPP3CA, PLAC8L1, ZNF480, PTP4A3, FCHSD2, ECPAS, ABLIM1, RIPK2, DYRK1B, TP53I11, YAF2, GPATCH2, H2AC17, SLC6A16, AMIGO2, POLR1HASP, CHD2,
AEBP2, RBM22, TMEM186, VPS72, NSDHL, GSPT1, ILF2, MT-TF, GPT2, IKZF2, FAM171A1, ZNF544, DGAT2, HECW2, ALDH2, HOOK1, H3C10, METTL25B, DNAH12, PHKB, SNORD21, RPRD2, ADAR, AUH, AMFR,
LOC646999, PTBP2, COX14, RNF144B, PYGM, KRT7, CRYBG2, HSDL2, RB1CC1, ZNF488, MAT2B, NADK2, FKBP4, RNPC3, CCDC117, SMAD1, SNORA66, FRAT1, ANKRD33B, UBE2D2, SASS6, RFK, ODR4, NEK11, LTB,
C19orf38, INIP, NOS1AP, ALG10, UBR2, HINT3, ZBTB7B, PRUNE1, TRMT1L, NFKBIA, H4C8, TIFA, SLF1, NUAK1, GNB1, IGBP1, NEK2, ZNF75A, TESMIN, LRRC39, TMEM41B, MYADM, PCMTD1, STX6, ABITRAM,
PTEN, FLAD1, HAP1, ARFGEF1, FLJ32255, ASB8, HNRNPK, RCE1, HCLS1, H2BC11, DHCR7, MXD1, CBX5, SIRPB2, UIMC1, NADK, SPON1, MEGF6, SMKR1, NECAP1, ELF4, PIERCE1, ELP1, UBE2W, LCA5L,
PRELID3B, TFDP2, DUSP16, INTS11, WFDC21P, CACNA2D2, WRAP73, CCDC6, NOX1, PHACTR2, CXADR, TAF7, LARP4, ASS1, USP25, RBBP6, MIR3936HG, EGFR, OSGIN2, DR1, NUAK2, FBXO38, CHD5, PEAR1, MPC2,
TTC9C, PRR29, ISG20L2, DDX47, ASMTL-AS1, IPPK, EBP, ARMC1, ZNF467, TXLNG, TENT4B, IST1, ZCRB1, DNAI4, EPB41L1, LRIG1, RUMY4, LYRM1, ZC3H12A, PLEKHG5, ZNF607, GHITM, TMBIM6, MYRF, CAGE1,
ZC3H11A, ZXDB, JPH3, RAB40C, WNK2, GCLC, RAD23B, CASTOR3P, C12orf60, WBP1L, OVGP1, CORO2A, ABCD3, NIT1, ARHGAP29, UBE2J2, ZFAND5, SLC37A1, VEZT, TM2D3, CPE, ATXN2, ZNF585B, GLIS2, TRMT13,
E2F5, PPP2CA, CCDC186, SBSPON, C9orf43, GSE1, SPIN1, CARNS1, RSPRY1, C4orf36, ZBTB33, LOC100507291, ACRBP, CATSPER3, MIER1, MECOM, ICMT-DT, MED10, LTBP1, ABHD10, LRRC75B, HCP5, TIGD1, LINC00115, FOXP4,
C1orf50, MPZL1, CEP20, PCBD1, DLG1, PABIR1, ATP2A3, MXD4, PTPN2, ZNF140, MARVELD2, SEC14L1, KIRREL2, MUC1, DNAJC27-AS1, PDGFC, IARS1, CFAP210, TCF20, MYLK-AS1, HID1, LOC390937, NDUFA8, NFXL1, MIEF2,
ZNF702P, NAA50, THAP3, VPS35, PABPC3, YTHDF1, ZNF165, TADA1, UBE2Q1, XKR9, TPD52, USP43, EIF3E, CDK7, ATOSA, CEBPA, PKN2, PUS7L, TUFT1, LIAT1, CAMLG, BBOF1, MKS1, CRHR1, DNAH1,
MRPL9, MCM2, POLR1H, RAB27B, CDC26, ABCC6, RNF20, CD24, IL15RA, CDS1, ATF3, NFIL3, KLC4, LINC00938, C11orf65, SCNM1, COMTD1, CDKN1B, TMEM52, PDE7A, SNORA50A, KIF21A, LEKR1, SPATA7, IFNGR1,
BLOC1S5, FLVCR1, ZNF605, INTS8, SLC2A12, CASP6, TNFAIP8L2-SCNM1, TBC1D2, NEURL1B, PRDM4, PARS2, LOC100506379, SLC22A4, RAD51AP1, NAPG, SPINT2, THUMPD1, DDAH2, VWA7, ANKRD46, ZNF510, GOLGB1, TMEM41A, IQCB1, TMEM9,
ABRAXAS2, PRPF4, CSPP1, CDH3, TRMT61B, GLUL, CERS2, RPL5, MRPL20, MAF1, SSPOP, VCPIP1, RBM39, NLN, TRIQK, SEMA4D, BRD3OS, SNX15

Gene set: WM-266-4
Homo sapiens (human) skin melanoma cell line. The WM-266-4 cell line was derived from a metastatic site of a malignant melanoma from a 58 year old female organism. (BRENDA Tissue and Enzyme Source Ontology, BTO_0001595)
